Organism: Homo sapiens
Source: Harmonizome dataset Reactome Pathways 2024
Set type: pathway
Association: protein-pathway associations from curated pathways
Measurement: association by literature curation

Genes (134):
ADCYAP1 ADCYAP1R1 ADORA2A AP2A1 AP2A2 AP2B1 AP2M1 AP2S1 ARC ASCL1 ATF1 ATF2 BAX BDNF BRAF CDK5 CDK5R1 CDK5R2 CHD4 CLTA CLTC CREB1 CRK CRKL DNAL4
DNM1 DNM2 DNM3 DOCK3 DUSP3 DUSP4 DUSP6 DUSP7 EGR1 EGR2 EGR3 EGR4 ELK1 EP300 FOS FOSB FOSL1 FRS2 FRS3 FURIN FYN GAB1 GRB2 GRIN2B HRAS
ID1 ID2 ID3 ID4 IRS1 IRS2 JUNB JUND KIDINS220 KRAS LYL1 MAP2K1 MAP2K2 MAP2K5 MAPK1 MAPK11 MAPK12 MAPK13 MAPK14 MAPK3 MAPK7 MAPKAPK2 MAPKAPK3 MEF2A MEF2C
MEF2D NAB1 NAB2 NELFB NGF NRAS NTF3 NTF4 NTRK1 NTRK2 NTRK3 PCSK5 PCSK6 PIK3CA PIK3CB PIK3R1 PIK3R2 PLCG1 PPP2CA PPP2CB PPP2R1A PPP2R1B PPP2R5D PTPN11 PTPRO
PTPRS RAC1 RALA RALB RALGDS RAP1A RAPGEF1 REST RHOA RIT1 RIT2 RPS6KA1 RPS6KA2 RPS6KA3 RPS6KA5 RRAD SGK1 SH3GL2 SH3GL3 SHC1 SHC2 SHC3 SOS1 SRC SRF
STAT3 TCF12 TF TIAM1 TPH1 TRIB1 VGF VRK3 YWHAB

Gene set: Signaling by NTRKs
Link: https://reactome.org/PathwayBrowser/#/R-HSA-166520
